Transcription factor: ZNF446 (zinc finger protein 446)
Species: Homo sapiens
Database: ChEA3 tissue library, ovary
Content: genes co-expressed with the factor in samples of this tissue

Co-expressed genes (300):
LIMD2, RBM33, MNT, CACNA1H, SPN, POM121, ZBTB12BP, NKD2, BAZ2A, VEGFB, D2HGDH, PRR12, HBA1, CTXN1, H2BP1, PF4, ERF, SKIDA1, TNFRSF4, SLC22A20P, DLGAP3, PRKD2, NLRP1, RNH1, CCL21,
MMP9, GSE1, ZNF652, MIB2, DGKA, RP11-1212A22.1, AC003006.7, AXIN1, LZTR1, CTDP1, CSF2RBP1, BCL11B, SSX5, CIAO3, RP11-188C12.2, SBF1, LIMD1, CD22, CARMIL2, SCNN1D, POM121C, KIAA2013, OBSCN, NFATC1, SLC25A42,
RAB11B, NLRC3, WDR90, CLDN5, NUS1P1, ADRA2A, LILRA4, ABCB5, RUSF1, SEPTIN1, SETD1A, NCOR2, KLHL26, GGA2, ZBTB45, MAU2, CTBP1, ZDHHC8, TYK2, CAMK4, ALDH7A1P2, MAPK9, FCMR, GDF1, CD7,
TBC1D22A, BTF3P4, HLX, RASGRP2, ARHGAP45, ATP2A3, GGN, MED16, ZNF324, KXD1, LDLRAD4, PPP1R12C, IGHA1, GZMM, DGKQ, SEPTIN5, PTPRCAP, POMT1, PSKH1, ATP13A2, FKBP8, CHRM2, NHSL2, SDHAP2, PCNX3,
TMC8, VPS51, CSK, PKD1P1, TIFAB, REXO1, KCNC4, NOS1, RP5-877J2.1, GRAP2, GPR153, RMND5B, ADGRG5, NISCH, ZAP70, ANKRD13D, TEDC1, RNF44, XKR6, SGSH, KMT2B, TBC1D27P, CORO7, FBXL15, SPHK2,
IGHVIV-44-1, FCGR2A, ANAPC2, TBCD, WFS1, ESS2, MED24, EHMT1, CH507-9B2.5, COPE, WDR24, CXXC1, HCFC1, FAAP100, TRBC1, AGAP2, ZNF444, TIRAP, FZR1, SETD1B, AHDC1, BRF1, CDC5L, ADGRA2, HDAC10,
FAM180B, EDARADD, MEF2D, PLXNA1, ZNF710, PNPLA6, SYNPO2L, RNF166, ZNF618, LMTK1, MICALL2, PIDD1, TTYH3, CTDSP1, NPEPL1, KCNJ10, INO80E, HBZP1, PIGQ, CROCCP2, MANF, BRAT1, JMJD4, CD99P1, RABEP2,
ZMIZ2, CD72, UNKL, ETV4, GRAP, CRTC1, PTOV1, FOXK1, MYO9B, C19orf48P, ATP13A1, SRCAP, ARVCF, PAX4, TRABD, HDAC5, TBC1D17, NLRC5, GAK, PLXNB2, CASKIN2, ABHD15, DGKZ, RALGDS, UPF1,
ARFGAP1, CD37, LRP3, GAA, FBXL14, LFNG, RAI1, MINK1, CHTF18, ATG4D, SOX12, RASAL3, DTX2P1, GMPPB, CYBC1, MTG1, FBRS, TMEM204, CTD-2666L21.3, PHRF1, CTC-281F24.5, ANO8, CHRNB1, CD68, NOTCH1,
MAN2C1, TNK2, ARHGAP4, ANO9, EXOC3L4, MLYCD, CD151, GET4, AKNA, DMPK, TCF3, STAB1, MAX, STK25, GRK2, ACAP3, CORO1B, RNPEPL1, HNRNPA1L3, IRF8, AC016739.2, TSSK6, FBN3, MYO1G, PACS2,
CARD11, GMIP, TBC1D10C, TAF1C, GP1BA, TYMP, AARS2, RNASE10, LMF1, RHOBTB2, ANOS2P, TMEM129, DNAAF5, ARHGEF1, C11orf24, PLXND1, MAP1S, GUK1, SEPTIN3, ZNF746, MPEG1, ADAMTS10, ZSWIM1, TLE2, SKI,
NAPSB, ADAMTS13, HYAL2, TLE5, NR2F2, VPS18, RBM10, BTBD2, CORO1A, SIN3B, TRAPPC12, JAKMIP3, CSNK1G1, ASPNAT, TMEM259, ZNF75A, TMEM94, TNFRSF25, GOLGA2P11, AGRN, CCDC32, PPP1R37, CLPTM1, APBA3, IGLV4-69
